C/d small nucleolar ribonucleoprotein complex (C-DRNP)
Drosophila melanogaster, FlyBase gene groups

Identifier: FBgg0001765
Parent terms: subgroup of Small nucleolar ribonucleoprotein complexes (SRNPS)

Members (4):
nop5 U3-55K Fib Nop56
